# P02728 Arginine biosynthesis

Organism: Homo sapiens
Source: miEAA, miRWalk Pathways mature

microRNAs (15):
hsa-let-7f-5p, hsa-miR-1-3p, hsa-miR-17-5p, hsa-miR-186-5p, hsa-miR-25-3p, hsa-miR-26b-5p, hsa-miR-301a-3p, hsa-miR-3200-3p, hsa-miR-324-5p, hsa-miR-331-3p, hsa-miR-34a-5p, hsa-miR-455-3p, hsa-miR-505-5p, hsa-miR-92a-3p, hsa-miR-92b-3p
